lead ion binding (GO:0032791)
Mus musculus, miEAA, GO Annotations indirect mature

microRNAs (1):
mmu-miR-9-5p
